Therapeutic Target Database, clinical trial target

Drugs by highest clinical status
Phase 1/2: FF-10501-01 (stimulator)


Target: Cell differentiation (CD)
